Organism: Homo sapiens
Source: Harmonizome dataset GeneSigDB Published Gene Signatures
Set type: PubMedID
Association: gene-PubMedID associations by PubMedID of publication reporting gene signature
Measurement: association by data aggregation

Genes (27):
PLEKHA8 RBM39 PSMA7 HSP90AA1 PSMD1 SNX9 HDAC2 RUFY3 MIF SERPINA1 CDC37 PHF20 RPS8 PIBF1 LGALS8 BAZ2B SPRY2 DDX53 GIMAP4 TAGLN2 ATP5MC2 SCAF11 LGALS4 LIMS1 CFB
CFH C5

Set: 15756260-Table1
Study: PMID:15756260
Link: http://genesigdb.org/genesigdb/signaturedetail.jsp?signatureId=15756260-Table1
